ATP12A (Homo sapiens): relations recorded in MSigDB transcription factor motif sets

ATP12A controls expression of ABCB1; ACIN1; ACO2; ACTR10; ADAM11; ADAMTS17; ADGRB3; ADGRG6; AEBP2; ALB; ANGPT1; ANKH; ANKRD39; AP1G1; AP1S2; AQP6; ARHGEF38; ARMCX2; ARPC1A; ARTN; ASB4; ASCL4; ASIC4; ATOH1; ATP2A2.
ATP12A controls expression of ATP2A3; BACE2; BAD; BAMBI; BARHL1; BCL11A; BCL9L; BEND4; BHLHE41; BMP5; BMX; BNC2; BTBD3; C14orf119; C16orf74; C1QTNF3; C1orf122; C6orf136; C6orf62; CACNA2D3; CACNB3; CADM1; CADM2; CALD1; CALHM5.
ATP12A controls expression of CAP1; CAPZA3; CAVIN2; CCDC85B; CCDC92; CCNG1; CCT7; CD36; CDC42EP3; CDIN1; CDK11A; CDK11B; CDKN2C; CEND1; CFAP161; CGN; CHCHD7; CHD2; CHRM1; CITED4; CLDN4; CLDND1; CLVS1; COL11A2; COQ7.
ATP12A controls expression of CPEB4; CRK; CRYBG2; CSRNP3; CTNNA3; CWC15; CYCS; CYFIP2; CYLD; CYTH3; DAB1; DACH1; DENND6A; DIP2B; DIXDC1; DLC1; DLG2; DLX1; DMD; DMRTA1; DNAJB7; DST; DTNA; EDC4; EGR2.
ATP12A controls expression of ELAVL2; ELAVL4; ELMO1; EMID1; EPB41; EPB41L3; EPHB2; ERG; ESR1; ESRRG; ETS1; ETV3; ETV4; ETV5; EYA1; FABP4; FAM169BP; FARP1; FBXW7; FEZF2; FGF13; FGF16; FGF19; FGF20; FIGN.
ATP12A controls expression of FILIP1; FIZ1; FLOT1; FLRT1; FLRT3; FNBP1L; FOXB1; FOXN3; FOXP1; FOXP2; FZD2; GAL3ST4; GARIN1B; GATA6; GGA3; GIGYF2; GLA; GLRA3; GNAI1; GOLGA1; GPR137; GREM1; GSC; GSE1; GSK3B.
ATP12A controls expression of GSX1; HESX1; HHEX; HNRNPA0; HNRNPH2; HOXA10; HOXA11; HOXA3; HOXA4; HOXB7; HOXC11; HOXC4; HOXC6; HOXD13; HPN; HPSE2; IER3; IFIH1; IFT43; IKZF3; IL12B; IL5; INSRR; IRAK1; IRS1.
ATP12A controls expression of IRX4; IRX6; ITGA7; ITPR1; ITPR3; JMJD1C; JPH3; KAT6B; KCNJ13; KCNN3; KCNS1; KDM4D; KDM5C; KDM6A; KEL; KIF13A; KRT26; KRT32; KRT36; KTN1; LGALS12; LHFPL1; LHX5; LINC03122; LMO3.
ATP12A controls expression of LMO4; LRFN5; LRP5; LRRC8A; LRRTM1; LRRTM3; LRRTM4; LTBP3; LUC7L3; LUZP1; MAB21L1; MAFA; MANEAL; MAPK6; MARCKS; MARVELD2; MDFIC; MED12L; MEF2C; MITF; MRPL49; MRPS7; MSTN; MUC15; MYH2.
ATP12A controls expression of MYL1; MYL3; MYO1B; MYOG; MYT1; NAALADL2; NAT8L; NDFIP1; NDP; NEDD4; NEO1; NEUROD2; NFIA; NFIL3; NFIX; NHLH2; NIPBL; NKX2-1; NKX2-2; NKX2-8; NLGN2; NOL4; NOL4L; NOTCH1; NPAS2.
ATP12A controls expression of NPVF; NRP2; NSD1; NTRK1; NUAK1; NUFIP2; OFCC1; OGG1; OTP; OTUD7B; OTX2; PAK1IP1; PART1; PBK; PCDH17; PDGFRA; PDYN; PDZRN4; PELI2; PGR; PHF21A; PHF5A; PHOX2B; PIK3R1; PIK3R3.
ATP12A controls expression of PIP4K2C; PITPNM2; PLAG1; PLCZ1; PLRG1; PMCH; PNMA1; POLA1; POLR2C; PPM1E; PPP2R3C; PRADC1; PRAF2; PRDM1; PRDM12; PRDM13; PRDX5; PRIMA1; PRKAA1; PRKAG1; PTF1A; PTH1R; R3HDM2; RAB6A; RABL6.
ATP12A controls expression of RASSF9; RBBP7; RBFOX1; RCAN1; RELCH; RFT1; RGS3; RHOBTB1; RIPK4; RIT2; RPL34; RPL34-DT; RPLP0; RRAGB; RTN4RL1; SALL3; SAP30L; SCHIP1; SCML1; SCNN1G; SCRT2; SCUBE3; SDF2L1; SEL1L; SERTAD4.
ATP12A controls expression of SH3KBP1; SHOX2; SIK2; SIX3; SLC20A1; SLC37A4; SLC44A1; SLC44A3; SLC7A9; SLCO5A1; SLIT3; SLITRK1; SLN; SMARCA2; SMOC2; SMTNL2; SOHLH2; SOX14; SOX15; SPON1; SRPK2; SRSF6; SSH2; STAG2; STARD8.
ATP12A controls expression of STAT3; STAT5B; STK38; STMN2; STX7; SULT2A1; SYNGR4; SYT4; SYTL2; TBR1; TBRG1; TBX5; TBX6; TCEAL1; TFAP2D; TGFB3; TGM3; THRA; TIAM1; TLE3; TMEM126B; TMEM143; TMEM178A; TMEM185A; TMEM94.
ATP12A controls expression of TNR; TNRC6A; TP63; TRA2A; TRAF3IP2; TRMT112; TSC22D3; TSGA10; TSPAN7; TSPAN8; TTC29; TTC9C; TTYH1; TWIST1; UBR3; UNC13D; UNC5B; WNT3A; WNT7A; WNT8B; WWC1; XPO1; YRDC; ZBTB18; ZBTB20.
ATP12A controls expression of ZFPM2; ZFYVE9; ZHX2; ZIC1; ZIC4; ZNF407; ZNF423; ZNF436; ZNF524; ZNF654; ZRANB1.
ATP12A has its expression controlled by GATA4; SP1.